Organism: Rattus norvegicus
Source: Gene Ontology annotations
Aspect: biological process
Evidence codes: ISO sequence orthology

Genes annotated directly (1):
- Cd24 (CD24 molecule): acts upstream of or within, ISO

GO term: negative regulation of erythrocyte aggregation
Any process that stops, prevents, or reduces the frequency, rate, or extent of erythrocyte aggregation.
Identifier: GO:0034119
Synonyms: negative regulation of RBC aggregation; negative regulation of red blood cell aggregation
Parent terms: is a negative regulation of homotypic cell-cell adhesion; is a regulation of erythrocyte aggregation
Regulates: negatively regulates erythrocyte aggregation
